Disease: osteonecrosis
Species: Saccharomyces cerevisiae S288C
Database: Alliance of Genome Resources disease annotations
Description: An ischemic bone disease that results in necrosis located in bone.
Identifier: DOID:10159
Synonyms: aseptic necrosis; aseptic necrosis of bone; avascular necrosis of bone; bone aseptic necrosis; bone avascular necrosis; bone necroses
Parent terms: is a ischemic bone disease; is a Necrosis
Evidence codes: IEA electronic annotation

Associated genes (7):
- CTA1 (catalase A): implicated via orthology, IEA based on CAT (Hsa)
- CTT1 (catalase T): implicated via orthology, IEA based on CAT (Hsa)
- GTT2 (glutathione transferase GTT2): implicated via orthology, IEA based on GSTT1 (Hsa)
- MET12 (methylenetetrahydrofolate reductase (NAD(P)H) MET12): implicated via orthology, IEA based on MTHFR (Hsa)
- MET13 (methylenetetrahydrofolate reductase (NAD(P)H) MET13): implicated via orthology, IEA based on MTHFR (Hsa)
- STE6 (ATP-binding cassette a-factor transporter STE6): implicated via orthology, IEA based on ABCB1 (Hsa)
- YVC1 (Yvc1p): implicated via orthology, IEA based on TRPV4 (Hsa)
